# THRA 23701648 ChIP-Seq CEREBELLUM Mouse

Organism: Mus musculus
Source: Enrichr library ChEA 2022
Set type: target genes near binding peaks of a transcription factor in ChIP experiments
Resource: https://maayanlab.cloud/chea3/

Genes (146):
Abca7, Abi3, Acsl4, Actb, Adora2b, Adra1d, Aifm3, Alx4, Ank2, Ankmy2, Apoa1, Arf1, Arhgap22, Arid2, Arl4d, Arl6ip5, Asgr2, B4galnt1, Bmp2k, Camkk1, Capn1, Cbln3, Ccdc120, Cdc25b, Chst1,
Col9a3, Crtc2, Crym, Cstb, Ctdsp2, Cyc1, Dapk2, Dclk3, Dnm1, Dyrk1b, Ece1, Ece2, Ep300, Ercc1, Fchsd1, Fgf11, Fgf2, Fgf21, Fign, Fzd1, Gas2l1, Gata5, Gnas, Gnat1, Gng8,
Gngt2, Herpud1, Hes5, Cpd, Hs6st1, Hsd17b4, Htra1, Ifitm1, Igf1, Igfbpl1, Irx5, Itih3, Itih4, Kcnip3, L3mbtl4, Lamp1, Lims2, Lmo2, Lsamp, Mafb, Mapk12, Med29, Mef2c, Mmrn2, Mrgprf,
Mta1, Mag, Mtrf1l, Mtss1, Myh14, Myom2, Nfkbib, Arc, Nr4a1, Nrbp1, Obsl1, Olfm1, Otud5, P2rx5, P4ha2, Pax3, Pcgf2, Pde2a, Pdgfb, Pdgfrb, Per2, Phf1, Plxna4, Pnpla7, Pou4f1,
Pou4f2, Ppp1r16a, Ptger2, Qtrt1, Rab11fip5, Rhbg, Ribc2, Rnf31, Rrm1, Rxra, S100a1, Sct, Sh2b2, Sh3bp2, Sirt5, Siva1, Slc12a4, Slc17a7, Slc25a22, Slc26a11, Slc41a3, Smpdl3a, Sms, Sod1, Sox11,
Sp1, Ss18l1, Ssh2, Stxbp2, Sync, Tarbp2, Tff3, Thbs3, Tmc8, Tmco6, Tmem54, Tmub1, Tnfrsf14, Tnip2, Top1, Trex1, Trim62, Uba52, Vdac1, Yipf1, Zbp1

Study: PMID:23701648
